regulation of neuron projection development (GO:0010975)
Caenorhabditis elegans, WormEnrichr library GO Biological Process 2018

Set type: genes annotated to a Gene Ontology biological process

Genes (13):
cbp-1, dma-1, kpc-1, max-2, mnr-1, pak-1, pak-2, rhgf-2, sax-7, twf-2, unc-3, unc-37, unc-4
